high-density lipoprotein particle binding
Homo sapiens, Gene Ontology annotations

Binding to high-density lipoprotein particle, a lipoprotein particle with a high density (typically 1.063-1.21 g/ml) and a diameter of 5-10 nm that contains APOAs and may contain APOCs and APOE.

Identifier: GO:0008035
Synonyms: HDL binding
Parent terms: is a lipoprotein particle binding
Aspect: molecular function
Evidence codes: IBA biological aspect of ancestor; IDA direct assay; IEA electronic annotation; ISS sequence or structural similarity; NAS non-traceable author statement

Genes annotated directly (9):
- APOA2 (apolipoprotein A2): enables, IBA; IEA
- APOL2 (apolipoprotein L2): enables, NAS PMID:11374903
- APOL5 (apolipoprotein L5): enables, NAS PMID:11374903
- HSPD1 (heat shock protein family D (Hsp60) member 1): enables, IDA PMID:11027668
- MIR30C1 (microRNA 30c-1): enables, IDA (occurs in blood plasma) PMID:28062296
- MIR9-1 (microRNA 9-1): enables, ISS (occurs in brain)
- PLTP (phospholipid transfer protein): enables, IDA PMID:29883800
- SCARB1 (scavenger receptor class B member 1): enables, IDA PMID:11792700; IEA
- TREM2 (triggering receptor expressed on myeloid cells 2): enables, IDA PMID:27477018

Genes annotated directly: enables, IEA (4):
- ABCA1 (ATP binding cassette subfamily A member 1)
- APOA1 (apolipoprotein A1)
- CD36 (CD36 molecule (CD36 blood group))
- LRP8 (LDL receptor related protein 8)

Complexes and other annotated entities (1):
- hsa-miR-124-3p: enables, ISS (occurs in brain)
